Cell type: Mononuclear phagocyte, Kidney
Species: Mus musculus
Database: CellMarker 2.0
Cell Ontology: CL:0000113
Papers: A Comprehensive Immune Cell Atlas of Cystic Kidney Disease Reveals the Involvement of Adaptive Immune Cells in Injury-Mediated Cyst Progression in Mice. Journal of the American Society of Nephrology : JASN 2022 (PMID 35110364)
Tissue: Kidney
Condition: normal

Marker genes (2):
- C1qa (complement component 1, q subcomponent, alpha polypeptide): experiment (PMID 35110364)
- Lyz2 (lysozyme 2): experiment (PMID 35110364)
